Organism: Mus musculus
Source: miEAA, miRTarBase mature

microRNAs (2):
- mmu-miR-223-3p
- mmu-miR-297a-5p

microRNA set: Nxt2
